Organism: Homo sapiens
Source: miEAA, GO Annotations indirect mature

microRNAs (312):
hsa-miR-4433b-5p, hsa-miR-6887-3p, hsa-miR-1247-3p, hsa-miR-2681-5p, hsa-miR-214-5p, hsa-miR-4722-5p, hsa-miR-369-3p, hsa-miR-615-3p, hsa-miR-4701-5p, hsa-miR-374b-5p, hsa-miR-619-5p, hsa-miR-211-5p, hsa-miR-8083, hsa-miR-4644, hsa-miR-5088-3p, hsa-miR-573, hsa-miR-548s, hsa-miR-650, hsa-miR-6849-3p, hsa-miR-20b-5p, hsa-miR-6859-5p, hsa-miR-2392, hsa-miR-3182, hsa-miR-876-3p, hsa-miR-199b-3p,
hsa-miR-4306, hsa-miR-222-5p, hsa-miR-548ad-5p, hsa-miR-4747-5p, hsa-miR-3944-5p, hsa-miR-4649-3p, hsa-miR-16-5p, hsa-miR-27a-3p, hsa-miR-20a-5p, hsa-miR-575, hsa-miR-6819-3p, hsa-miR-3616-5p, hsa-miR-1233-5p, hsa-miR-7151-5p, hsa-miR-4756-3p, hsa-miR-4648, hsa-miR-3192-5p, hsa-miR-548y, hsa-miR-335-5p, hsa-miR-5681a, hsa-miR-4477b, hsa-miR-548d-5p, hsa-miR-3064-3p, hsa-miR-583, hsa-miR-548ae-5p,
hsa-miR-4537, hsa-miR-548av-5p, hsa-miR-6499-3p, hsa-miR-519d-3p, hsa-miR-3123, hsa-miR-6781-3p, hsa-miR-3940-3p, hsa-miR-548ak, hsa-miR-4272, hsa-miR-6893-5p, hsa-miR-342-3p, hsa-miR-4531, hsa-miR-2682-3p, hsa-miR-548c-5p, hsa-let-7b-5p, hsa-miR-548ar-5p, hsa-miR-877-3p, hsa-miR-192-3p, hsa-miR-2116-3p, hsa-miR-6771-3p, hsa-miR-485-5p, hsa-miR-124-3p, hsa-miR-30b-5p, hsa-miR-6790-3p, hsa-miR-4781-3p,
hsa-miR-636, hsa-miR-3672, hsa-miR-6811-3p, hsa-miR-652-3p, hsa-miR-6512-5p, hsa-miR-6864-3p, hsa-miR-4310, hsa-miR-27b-3p, hsa-miR-4478, hsa-miR-1225-3p, hsa-miR-4668-5p, hsa-miR-744-5p, hsa-miR-526b-5p, hsa-miR-7849-3p, hsa-miR-6795-3p, hsa-miR-3194-5p, hsa-miR-4763-5p, hsa-miR-7853-5p, hsa-miR-3127-3p, hsa-miR-4300, hsa-miR-4685-3p, hsa-miR-552-3p, hsa-miR-873-5p, hsa-miR-653-3p, hsa-miR-942-5p,
hsa-miR-5586-3p, hsa-miR-3133, hsa-miR-6771-5p, hsa-miR-3926, hsa-miR-299-3p, hsa-miR-6858-3p, hsa-miR-3929, hsa-miR-936, hsa-miR-6077, hsa-miR-17-5p, hsa-miR-1193, hsa-miR-4287, hsa-miR-216a-3p, hsa-miR-4496, hsa-miR-6840-3p, hsa-miR-5692c, hsa-miR-199a-3p, hsa-miR-193b-3p, hsa-miR-181a-5p, hsa-miR-3681-3p, hsa-miR-627-3p, hsa-miR-5683, hsa-miR-506-3p, hsa-miR-6818-5p, hsa-miR-548au-5p,
hsa-miR-4786-5p, hsa-miR-421, hsa-miR-548p, hsa-miR-7-5p, hsa-miR-486-3p, hsa-miR-6877-3p, hsa-miR-143-5p, hsa-miR-1-3p, hsa-miR-30a-5p, hsa-miR-128-3p, hsa-miR-3977, hsa-miR-940, hsa-miR-122b-3p, hsa-miR-3190-5p, hsa-miR-562, hsa-miR-185-5p, hsa-miR-3187-3p, hsa-miR-1227-3p, hsa-miR-3925-5p, hsa-miR-622, hsa-miR-545-5p, hsa-miR-3935, hsa-miR-455-3p, hsa-miR-379-3p, hsa-miR-4676-5p,
hsa-miR-4314, hsa-miR-1292-3p, hsa-miR-3120-3p, hsa-miR-378a-3p, hsa-miR-6894-3p, hsa-miR-6739-5p, hsa-miR-6516-3p, hsa-miR-4487, hsa-miR-6514-3p, hsa-miR-1285-5p, hsa-miR-4680-5p, hsa-miR-6821-3p, hsa-miR-3129-5p, hsa-miR-4275, hsa-miR-6809-5p, hsa-miR-4657, hsa-miR-570-3p, hsa-miR-4646-3p, hsa-miR-4764-5p, hsa-miR-6882-3p, hsa-miR-4261, hsa-miR-219a-2-3p, hsa-miR-5000-3p, hsa-miR-5692b, hsa-miR-4709-3p,
hsa-miR-4252, hsa-miR-3927-5p, hsa-miR-155-5p, hsa-miR-1827, hsa-miR-21-3p, hsa-miR-548h-5p, hsa-miR-7158-3p, hsa-miR-548i, hsa-miR-6726-5p, hsa-miR-5591-5p, hsa-miR-4744, hsa-miR-6516-5p, hsa-miR-3976, hsa-miR-4654, hsa-miR-218-5p, hsa-miR-3605-5p, hsa-miR-1286, hsa-miR-759, hsa-miR-605-3p, hsa-miR-484, hsa-miR-5196-5p, hsa-miR-6884-5p, hsa-miR-6843-3p, hsa-miR-1343-5p, hsa-miR-4755-3p,
hsa-miR-4695-5p, hsa-miR-2681-3p, hsa-miR-6890-3p, hsa-miR-101-3p, hsa-miR-7856-5p, hsa-miR-561-3p, hsa-miR-3612, hsa-miR-3943, hsa-miR-3916, hsa-miR-193a-3p, hsa-miR-548ap-5p, hsa-miR-1268b, hsa-miR-3125, hsa-miR-7160-5p, hsa-miR-1233-3p, hsa-miR-3153, hsa-miR-425-5p, hsa-miR-559, hsa-miR-920, hsa-miR-4709-5p, hsa-miR-92a-3p, hsa-miR-4524a-3p, hsa-miR-6778-5p, hsa-miR-93-5p, hsa-miR-6506-5p,
hsa-miR-3622b-5p, hsa-miR-4435, hsa-miR-1287-5p, hsa-miR-539-5p, hsa-miR-192-5p, hsa-miR-6848-3p, hsa-miR-3176, hsa-miR-582-5p, hsa-miR-4742-5p, hsa-miR-548j-5p, hsa-miR-8054, hsa-miR-1236-5p, hsa-miR-576-3p, hsa-miR-548aq-5p, hsa-miR-513a-5p, hsa-miR-6733-5p, hsa-miR-4684-5p, hsa-miR-6124, hsa-miR-6832-3p, hsa-miR-588, hsa-miR-145-5p, hsa-miR-548k, hsa-miR-3945, hsa-miR-6847-3p, hsa-miR-548o-5p,
hsa-miR-4436a, hsa-miR-548ab, hsa-miR-4529-5p, hsa-miR-500a-5p, hsa-miR-105-5p, hsa-miR-1265, hsa-miR-339-5p, hsa-miR-144-3p, hsa-miR-323a-5p, hsa-miR-548w, hsa-miR-411-3p, hsa-miR-6808-5p, hsa-miR-548l, hsa-miR-6826-3p, hsa-miR-764, hsa-miR-545-3p, hsa-miR-4432, hsa-miR-1228-3p, hsa-miR-5192, hsa-miR-4311, hsa-miR-548ay-5p, hsa-miR-7157-5p, hsa-miR-10a-5p, hsa-miR-203b-3p, hsa-miR-374a-5p,
hsa-miR-147a, hsa-miR-4491, hsa-miR-4635, hsa-miR-3914, hsa-miR-335-3p, hsa-miR-548am-5p, hsa-miR-6807-5p, hsa-miR-548an, hsa-miR-181c-3p, hsa-miR-548b-5p, hsa-miR-665, hsa-miR-106b-5p, hsa-miR-4768-3p, hsa-miR-6801-5p, hsa-miR-302f, hsa-miR-215-5p, hsa-miR-548n, hsa-miR-1268a, hsa-miR-939-5p, hsa-miR-4795-5p, hsa-miR-548a-5p, hsa-miR-186-5p, hsa-miR-3919, hsa-miR-6746-5p, hsa-miR-4765,
hsa-miR-3135b, hsa-miR-6756-3p, hsa-miR-548as-5p, hsa-miR-4769-5p, hsa-miR-96-3p, hsa-miR-506-5p, hsa-miR-204-5p, hsa-miR-18a-3p, hsa-miR-3675-5p, hsa-miR-548bb-5p, hsa-miR-7847-3p, hsa-miR-26b-5p

microRNA set: endosome to melanosome transport (GO:0035646)
